# riboflavin metabolic process (GO:0006771)

Organism: Mus musculus
Source: miEAA, GO Annotations indirect mature

microRNAs (1):
mmu-miR-3102-5p
